# hydroxyacid-oxoacid transhydrogenase activity

Organism: Bos taurus
Source: Gene Ontology annotations
Aspect: molecular function
Evidence codes: IEA electronic annotation; ISS sequence or structural similarity

Catalysis of the reaction: (S)-3-hydroxybutanoate + 2-oxoglutarate = acetoacetate + (R)-2-hydroxyglutarate.

Genes annotated directly (1):
- ADHFE1 (alcohol dehydrogenase iron containing 1): enables, IEA; ISS

Identifier: GO:0047988
Parent terms: is a oxidoreductase activity, acting on CH-OH group of donors
